Drug targets in DrugBank (Homo sapiens), drug, status and target genes

XP21279 (status not stated): DDC
RTP-801i (status not stated): DDIT4
Imatinib (approved): DDR1, CSF1R, RET, PDGFRB, DDR2, KIT, ABL1, BCR, PDGFRA, MCL1, NTRK1
Pralsetinib (approved): DDR1, FLT3, KDR, FGFR2, JAK2, RET, PDGFRB, JAK1, FGFR1, NTRK3, NTRK1
Supinoxin (status not stated): DDX5
6-METHYL-2(PROPANE-1-SULFONYL)-2H-THIENO[3,2-D][1,2,3]DIAZABORININ-1-OL (experimental): DECR1
PF-04620110 (status not stated): DGAT1
Pradigastat (status not stated): DGAT1
Omega-3-carboxylic acids (approved): DGAT2, ELOVL4, LPL, HSD17B10, HADH, ECHS1
(2R,6S)-6-{[methyl(3,4,5-trimethoxyphenyl)amino]methyl}-1,2,5,6,7,8-hexahydroquinazoline-2,4-diamine (experimental): DHFR
(4aS)-5-[(2,4-diaminopteridin-6-yl)methyl]-4a,5-dihydro-2H-dibenzo[b,f]azepin-8-ol (experimental): DHFR
2,4-Diamino-5-(3,4,5-Trimethoxy-Benzyl)-Pyrimidin-1-Ium (experimental): DHFR
2,4-Diamino-5-Methyl-6-[(3,4,5-Trimethoxy-N-Methylanilino)Methyl]Pyrido[2,3-D]Pyrimidine (experimental): DHFR
2,4-Diamino-6-[N-(2',5'-Dimethoxybenzyl)-N-Methylamino]Quinazoline (experimental): DHFR
2,4-Diamino-6-[N-(3',4',5'-Trimethoxybenzyl)-N-Methylamino]Pyrido[2,3-D]Pyrimidine (experimental): DHFR
2,4-Diamino-6-[N-(3',5'-Dimethoxybenzyl)-N-Methylamino]Pyrido[2,3-D]Pyrimidine (experimental): DHFR
5-[(3R)-3-(5-methoxy-2',6'-dimethylbiphenyl-3-yl)but-1-yn-1-yl]-6-methylpyrimidine-2,4-diamine (experimental): DHFR
5-[(3R)-3-(5-methoxy-3',5'-dimethylbiphenyl-3-yl)but-1-yn-1-yl]-6-methylpyrimidine-2,4-diamine (experimental): DHFR
5-[(3R)-3-(5-methoxy-4'-methylbiphenyl-3-yl)but-1-yn-1-yl]-6-methylpyrimidine-2,4-diamine (experimental): DHFR
5-[(3R)-3-(5-methoxybiphenyl-3-yl)but-1-yn-1-yl]-6-methylpyrimidine-2,4-diamine (experimental): DHFR
5-[3-(2,5-dimethoxyphenyl)prop-1-yn-1-yl]-6-ethylpyrimidine-2,4-diamine (experimental): DHFR
6-(Octahydro-1h-Indol-1-Ylmethyl)Decahydroquinazoline-2,4-Diamine (experimental): DHFR
Gentamicin (approved): DHFR
Iclaprim (status not stated): DHFR
N6-(2,5-Dimethoxy-Benzyl)-N6-Methyl-Pyrido[2,3-D]Pyrimidine-2,4,6-Triamine (experimental): DHFR
Piritrexim (status not stated): DHFR
Trimethoprim (approved): DHFR
[N-(2,4-DIAMINOPTERIDIN-6-YL)-METHYL]-DIBENZ[B,F]AZEPINE (experimental): DHFR
5-(4-Morpholin-4-Yl-Phenylsulfanyl)-2,4-Quinazolinediamine (experimental): DHFR2
5-[4-Tert-Butylphenylsulfanyl]-2,4-Quinazolinediamine (experimental): DHFR2
7-(1-ETHYL-PROPYL)-7H-PYRROLO-[3,2-F]QUINAZOLINE-1,3-DIAMINE (experimental): DHFR2
7-[2-METHOXY-1-(METHOXYMETHYL)ETHYL]-7H-PYRROLO[3,2-F] QUINAZOLINE-1,3-DIAMINE (experimental): DHFR2
(2Z)-2-cyano-N-(2,2'-dichlorobiphenyl-4-yl)-3-hydroxybut-2-enamide (experimental): DHODH
(2Z)-2-cyano-N-(3'-ethoxybiphenyl-4-yl)-3-hydroxybut-2-enamide (experimental): DHODH
(2Z)-N-(3-chloro-2'-methoxybiphenyl-4-yl)-2-cyano-3-hydroxybut-2-enamide (experimental): DHODH
(2Z)-N-biphenyl-4-yl-2-cyano-3-cyclopropyl-3-hydroxyprop-2-enamide (experimental): DHODH
(2Z)-N-biphenyl-4-yl-2-cyano-3-hydroxybut-2-enamide (experimental): DHODH
2-({[2,3,5,6-TETRAFLUORO-3'-(TRIFLUOROMETHOXY)BIPHENYL-4-YL]AMINO}CARBONYL)CYCLOPENTA-1,3-DIENE-1-CARBOXYLIC ACID (experimental): DHODH
2-({[3,5-DIFLUORO-3'-(TRIFLUOROMETHOXY)BIPHENYL-4-YL]AMINO}CARBONYL)CYCLOPENT-1-ENE-1-CARBOXYLIC ACID (experimental): DHODH
2-[4-(4-Chlorophenyl)Cyclohexylidene]-3,4-Dihydroxy-1(2h)-Naphthalenone (experimental): DHODH
